microRNA set: UCACCAC
Species: Gallus gallus
Database: miEAA, miRBase Seed family mature

microRNAs (1):
- gga-miR-726-3p
